Organism: Drosophila melanogaster
Source: Alliance of Genome Resources curated wild-type expression

Genes expressed here (14):
- CG33557 (uncharacterized protein): (embryonic stage 14, RNA in situ) PMID:15501232; (embryonic stage 16, RNA in situ) PMID:15501232; 2 more
- Ctl2 (Choline transporter-like 2): (embryonic stage 15, microarray) PMID:15501232; (embryonic stage 14, microarray) PMID:15501232; 2 more
- Dg (Dystroglycan): (embryonic stage, RNA in situ) PMID:15161095; (embryonic stage, RNA in situ) PMID:18820475; 4 more
- Dys (Dystrophin): (embryonic stage, RNA in situ) PMID:15161095
- Fas1 (Fasciclin 1): (embryonic stage 16, RNA in situ) PMID:15501232; (embryonic stage 14, RNA in situ) PMID:15501232; 2 more
- Mes2 (Mesoderm-expressed 2): (embryonic stage 14, microarray) PMID:15501232; (embryonic stage 15, microarray) PMID:15501232; 2 more
- MFS3 (Major Facilitator Superfamily Transporter 3): (embryonic stage 16, RNA in situ) PMID:15501232; (embryonic stage 16, RNA in situ) PMID:18255354; 3 more
- Mmp1 (Matrix metalloproteinase 1): (embryonic stage 16, RNA in situ) PMID:15501232; (embryonic stage 15, RNA in situ) PMID:15501232; 2 more
- moody (moody): (embryonic stage 14, RNA in situ) PMID:15501232; (embryonic stage 15, RNA in situ) PMID:15501232; 2 more
- Ncc69 (sodium chloride cotransporter 69): (embryonic stage 16, RNA in situ) PMID:21125654
- Ndg (Nidogen): (embryonic stage 11, RNA in situ) PMID:30567930; (embryonic stage 12, RNA in situ) PMID:30567930; 2 more
- prc (pericardin): (embryonic stage 15, RNA in situ) PMID:15501232; (embryonic stage 16, RNA in situ) PMID:15501232; 2 more
- side-VI (sidestep VI): (embryonic stage 16, RNA in situ) PMID:28829740
- zfh1 (Zn finger homeodomain 1): (embryonic stage 16, RNA in situ) PMID:15501232; (embryonic stage 15, RNA in situ) PMID:15501232; 2 more

Structure: dorsal median cell
Muscle cell of mesodermal origin that is located on the dorsal surface of the midline of the ventral nerve cord, associated with the embryonic transverse nerve. It is found from T1 to A7 segments. At stage 11 its cell body is round, whereas at stage 14 it displays a characteristic triangle shape, with processes that extend anteriorly and laterally from the vertices, across the width of the ventral nerve cord, to terminate on lateral body muscles. It displays both neural and glial characteristics. These processes act as pioneer for the neurons that fasciculate with the transverse nerve. At stage 11 there are 4 cells, but by stage 14, when these cells have matured, there are only 2.
Identifier: FBbt:00001326
Synonyms: DM
Parent terms: is a trunk mesoderm derivative; is a embryonic/larval midline accessory cell; part of larval peripheral nervous system
